CTCF-18555785-MESC-mouse
Mus musculus (genes given as human orthologs), Harmonizome dataset ChEA Transcription Factor Binding Site Profiles

Study: PMID:18555785
Set type: transcription factor binding site profile
Association: gene-transcription factor binding site profile associations from low-throughput or high-throughput transcription factor functional studies
Measurement: association by data aggregation

Genes (1504):
GAB1, GINS4, ITGA4, SMPD4, UQCC2, RIMBP2, RNF139, WDR18, IGFBP3, SLC35E4, C6orf118, ZFP41, B9D1, AGFG1, SLC9A1, C9orf78, TMEM278, VPS36, GALR1, COIL, KRT85, CYP1B1, C9orf40, SDHAF2, FAM131B,
GOT2, ARL5C, RRAGA, TIPE2, AARS2, DIRAS2, XTBD1, PARM1, DDX46, TOMM22, ALG5, HOXC10, TIGD2, TMEM181, HS3ST5, PSMC3IP, RNF150, BRPF3, TLR6, KATNBL1, TMEM87B, SLC37A2, LRRC59, CRYBA2, PABPC4,
BRD7, MISO1, ARL4D, COQ2, SLC1A4, AP5S1, DENR, ADAMTS17, CDK9, ANKRD42, MAP3K3, LHFPL7, UNC45A, ASIC2, TSFM, IFFO2, RNF8, EHD3, APBA2, TPCN2, UTP25, ADAR, GTF2H2, GDF7, TENT5B,
RAB12, IDUA, DEPDC1B, CBLN1, CELF1, MEF2D, TSHR, PCDHGA3, METTL2A, ARVCF, PCSK7, RPP30, IL3RA, PCDHB10, TMCO4, OXT, TLCD1, INPP5E, DCAF12L1, XKR8, CIAO3, NOMO1, TNR, PCDHB3, SYN3,
OCRL, DOP1B, PFKFB3, RPS29, RELT, CCNA2, TBC1D9B, PEX10, ISCA1, YIF1A, NABP2, SPEF2, MTMR6, VTA1, SACK1E, TMEM170A, FBXL9P, UQCRB, CIZ1, HES2, ANP32B, DHRS13, BOLA2, ZNF704, CCT7,
RPL5, RAC3, MYO5B, LIMK1, ATAD5, TMTC2, BCL7A, EPHA1, CCDC122, FAM219A, PSMA1, ZBTB33, CLDN1, SNRPE, PIGC, APP, PRADC1, CWC15, SYNM, ATP5ME, KLHL24, PCDHGA11, CARMIL1, PCDHGB7, GHR,
FMC1, MRPL17, MARVELD3, NFKBIL1, ZNF786, GRK5, PTPN7, ZNF385A, KIF18B, ABCD1, ODR4, FCHSD2, TPD52L2, SMARCD1, TCERG1, MAFA, VSIR, FPGS, RBPJL, LSR, STAG1, LIX1, FAM220A, KLHDC9, SCN3A,
SLC35B1, PLK2, FBXO32, FBXO34, AJM1, SH3GL1, SHCBP1, RAMAC, OSCAR, RPL35, MEST, ZFP2, AAAS, INTS15, PCDHGA10, STXBP3, SCARB2, TCERG1L, CUL5, CNEP1R1, POLR3A, GDPD5, SNAPIN, PIK3R5, ERCC4,
DHX16, DTX3L, MAP7, SNRNP25, NOP10, MAP2K1, ERAP1, TRAPPC3, COX14, TNFRSF11A, ADPRHL1, NR2C1, SLC25A45, FNBP1, NCBP3, PPP1R14A, SLC14A1, PTH2R, MRPL38, MMP17, PFKL, FOXO6, RASD1, NDUFB7, TAFA3,
PPM1H, COMTD1, ACOT11, FABP12, HSD17B14, AKR1B1, SWAP70, ST8SIA1, PCDHGC3, AIPL1, SNRPD1, ABCA3, TP53I11, NTRK2, MIS18BP1, LIG4, COXFA4L3, GIGYF1, WNT11, SELENOV, TTC33, RPS14, COX15, MRTFB, GJC2,
KIF23, ACVR1C, ZC3H15, RAB24, H1-10, DDIAS, ASB6, CMTM5, FBL, MBD4, SLC6A6, DLG3, HNRNPDL, STAG2, HBQ1, TLR1, MRPS12, LRP8, ANO6, TXNDC9, G0S2, RCOR2, RNF215, PPDPF, LRFN2,
GNA14, SUMO3, SFXN3, NECAP2, PRPF18, ALKBH2, VPS4A, SLC5A8, DCTPP1, SMIM12, ABCB8, SACK1H, PMPCB, JMJD8, DNER, SNX19, PCBP2, NELL2, FXR2, PLEKHG4, CEMIP2, VPS37D, NCEH1, PTPRM, YPEL5,
MAPT, SPAG6, COL6A2, PCDHA10, WDR41, PFDN4, MAN2A2, C1orf52, FOXD2, DDX18, SNAI1, RPL7L1, CACYBP, SCNN1G, FAAP100, RAE1, EXOSC8, MRPS28, EIF5B, TOR1AIP1, KIR3DL2, STOML1, RBM45, GFI1B, PREP,
RPL10A, RHOC, LSM4, SCAI, ZNF536, TP53, HOGA1, KCTD19, SYNC, IRAK1, ACKR3, NDUFA6, FMOD, PCDHGB6, CCDC126, PARP3, SLC36A1, MRPL28, RAB32, OVCA2, TOX, RFC3, RPS20, CPNE4, MDN1,
DLGAP4, PAIP2, RAPGEF1, SLC37A1, PRCP, RALGAPB, FGFR2, GORASP2, TMEM270, GLIPR2, ENTPD6, DHRS4, RHOT1, RYR2, RNF14, NOC3L, RNF216, HOMER3, B4GALNT1, CERK, MORC1, PPM1J, PRSS50, MED4, AMZ2,
TMEM14A, COG2, MED23, AMPH, SLC25A37, ESR2, RCC1, SLC2A5, PCDHGB2, HAPLN2, NES, PPP2R2D, SERPINB1, FCHO2, CEBPD, RPS6KA3, TOR2A, PCNX1, PCID2, USP42, GRPR, IFT46, KANSL1, SRP9, RPS3A,
ZDHHC1, RPP14, ASF1B, DHX34, SDAD1, AFAP1L2, EDAR, ALKBH4, EXOG, SEMA5B, TEDC1, SRGAP1, MYO1B, HSD17B6, NSD1, PIDD1, GPANK1, TAB1, PCDHB16, TSPAN1, TIRAP, FAM241B, CENPB, YIPF1, EFCAB6,
PCDHA11, DTD1, DDT, CEP85, STK32B, ZZZ3, PCDHB4, SEMA3C, NIPAL3, CNIH1, WDR48, NDUFAB1, FRS3, PGCKA1, SOCS3, TIMM21, PCDHA1, BTC, ARL2, NECAB2, BCL6B, GAA, ALDH5A1, C1RL, RPL37,
PTPRE, GADD45GIP1, RPL18A, SCPEP1, RABGGTA, PPIF, R3HCC1L, SCRN2, RPGRIP1L, PCDHGB3, MAPK1IP1L, ABCC10, CLU, PRSS38, XIRP1, MND1, API5, FBXO42, ELF3, MCM5, APOBEC3B, CHP1, WDR70, PDZD9, POMK,
KDM1A, ZBTB39, TRIM26, ITGA9, RPL26, MERTK, LYZL4, ADCK5, TIMCC, LOC100505478, EDRF1, RND3, KCTD18, CCDC177, NPY1R, DAB2, NLE1, FRG1, NPFF, MUC1, LIAT1, SNX11, PDGFRA, PACRG, PPFIA3,
FLT3LG, DHX30, UTP6, MC1R, RO60, NEK3, TMEM44, RPLP0, GCC1, ADH1A, LPCAT4, CLCN4, CDIPT, DAPK2, AMACR, EID2, GRK4, CUEDC2, KIF20B, COL23A1, H4C11, PARL, CTSH, ITPK1, HINT2,
USP9X, PCDHGA8, RASGEF1C, PCDHGB5, SLC16A14, TTYH1, TCF3, MRPL20, ATXN3, CABIN1, ZNF319, AAMDC, TOP1MT, UTP3, EIF2S3, RNF181, RMND5B, ALDH7A1, SLC2A4, RRH, MAF1, MTNR1A, SCARA5, STAM2, KCNF1,
NUF2, GFM1, ATG101, DDX20, AADAT, TAF1C, CFAP184, KIAA1191, NOXA1, BTBD16, TRAM1, TMEM11, MAPK3, UPK2, TRRAP, IFNB1, PPRC1, RRP1B, KIFAP3, DTL, POC1A, ROMO1, RPL36, TOR1AIP2, STIM1,
PSMC4, VPS18, HM13, APBA1, HTR7, PINK1, ALMS1, DPP8, RPS19, ATP2C1, DPH7, PCDHGA2, BAMBI, ASIC5, PCDHA4, CADM1, JRK, CHST7, HTRA2, FMNL3, CCDC88C, FAM133B, STEAP1, RGS9, ITPA,
SLC52A3, TRMU, MDP1, MYCL, KCNJ11, MAT2A, YPEL1, RPS6KC1, EP400, POLR3E, CRBN, HMG20B, WNT7A, LAMC3, ADRA2B, PCDHAC1, CBLC, ADSL, CPE, NOP14, COMMD1, PRMT3, POLR2C, CERCAM, NDUFAF4,
SH3GLB1, CDS2, SLC48A1, MAST1, PCDHA12, ABT1, CHRNA7, MAPKAPK5, ADRA2A, DKK3, LGI4, HS1BP3, ALDH16A1, SPART, NOB1, RPL27, HARS1, CNPPD1, PGGHG, RRP9, DNAJB9, B3GALNT1, DGKZ, TMEM65, EML1,
CA13, B3GLCT, DNAJC1, NT5M, TNFRSF21, C1QL1, LTBP2, PHAX, SMC3, NNMT, CYB561, DDX47, SLC12A9, DENND6B, TMEM167B, SPMIP4, GCLM, TMEM268, DUSP1, CCDC90B, MAPKBP1, CDH24, TPGS1, YLPM1, KCNJ6,
DNM1, TRIP10, POLM, BTBD6, ATP6V1D, AP1M1, BCL2L1, HIF1AN, DDB2, PIGO, PPP2CB, IRAK3, ARK2N, FAM110C, EIF5A, ANKRD6, TWSG1, ANKRD46, ASNSD1, SFR1, RHOU, SPNS1, THEM6, SLC9A4, PKNOX2,
LACC1, S1PR2, MED19, FOXS1, CSGALNACT1, TFDP2, BCLAF3, SYS1, DISP3, KMT2B, GGNBP1, ANKRD2, CILK1, CNTNAP1, IFT38, NCKIPSD, CHRM5, DNMT3A, LYZL6, MEAF6, PCP4, TCAM1P, CASKIN2, ZNF235, NRN1L,
IL9R, COA7, PCDHB13, ELAPOR1, HDDC3, MISP, PLAAT5, TGFB1, RADIL, HOXB5, PAX5, RWDD3, ST6GALNAC6, TRIM46, ZFP90, TRERF1, OLIG2, UCHL3, SMYD3, NKD2, ATP5MJ, TRPC4AP, HTATIP2, PCDHGA7, TTC5,
SELL, CFAP68, RUVBL2, PPP1R10, POLR1F, RNF207, ATP6V1G2, SLC25A23, SAMD4B, GNAS, ATP7A, ETS2, PHRF1, PHKG1, YKT6, PDRG1, PCDHB18P, LSMEM1, DACT3, PCDHGA4, APMAP, TBC1D4, TTC21B, CDC123, CORO2B,
STAT6, ZC3H14, LRRC15, CRYZ, TMEM131L, MYO1A, ABHD14B, RPRD1B, STK4, PCDHGA1, RHOF, PRKAB1, ZC3H7A, PCDHB2, REX1BD, NOL11, HOXA5, UCHL5, PCDHA9, BSPRY, PRSS41, PGAM5, ZNF3, GLI1, PIR,
DAB1, CHD9, REXO1, ADNP, ATP5PB, RAB1A, ESCO1, NOL9, CCNC, NR1I2, SLC7A10, KCNH1, YARS2, CIMIP7, ELOVL2, SIK1, GDF5, CTSA, TMEM62, ZNG1A, EHD1, KDELR1, SLC23A1, ZNRF1, CLN5,
RNPEPL1, NECTIN1, EPB41L4A, TPD52L1, LGR6, PCDHA3, SIK2, MIPEP, EIF2S1, PEX5, TTLL6, TINF2, C6orf89, KREMEN2, PSMD3, RPP25L, EXT2, C16orf90, C1orf115, YWHAG, ZNF341, TMEM101, MYO7A, EIF3F, CRISP2,
WRAP53, CRLS1, PIPOX, UQCRH, PDZD7, ATXN1L, AMIGO3, CLPTM1, PLEK2, GPR108, RINT1, AQR, HCAR1, ABCG1, CASP2, TMEM134, RFC2, ZDHHC6, ARHGAP39, MYL6, GATB, TAGLN2, PCDHA2, RAB29, SEC24B,
PPA2, ANKRD39, MLLT1, SF3B2, MARF1, SLC9A5, MRPL23, RTCA, SHROOM1, BPIFB4, INHBE, PPARD, ADPRS, ZNF761, MGST3, RIN1, GAREM1, RAMP1, PPOX, ZDHHC18, SOX8, CNNM3, CORO1C, LOC101929327, FAAP20,
NIPSNAP2, ROR2, POU2F1, PCDHGB1, SYT7, METTL21A, ALDH1A2, MYO1D, DNAI1, SNX18, GCNT1, FAM3C, GLE1, SH3BP5, TERT, MAPK9, THBS1, EPHB4, TREX1, PPP1R9B, TTPAL, PCED1A, CPNE8, RPGR, MRPS18A,
LETMD1, MRGPRE, MLF2, APEX2, PCDHB14, PTPRR, SLC39A13, MEGF10, ITIH1, BUD13, ANKS1A, SLC33A2, NRARP, BMS1, UBE3D, ATXN2L, GET1, ADIPOR1, HSCB, TRAPPC5, ATP2A3, STUM, FBXO7, CTDSP1, MIDN,
THTPA, RND2, MC3R, DDO, TMED4, BECN1, SLC35B2, LMO1, PSMD11, OLFM1, PSMD6, ERI1, AHCYL1, HOOK2, PLPP4, AGO1, PSMG3, ITGA8, IL20RA, HTR4, SYCP2, MCPH1, C3orf62, WDFY2, HS3ST2,
DPEP3, CALHM5, AZI2, CEP120, NUDT8, CHD1L, SLC2A3, PALM, RBMXL2, NDUFA3, THAP11, DRD1, P2RY6, SLC26A6, PRKAG3, VIPR1, AGO2, PDE5A, PXYLP1, NDUFV2, CXCL2, MADCAM1, MATCAP2, GTPBP4, TMEM106C,
MRM2, LIMD1, FNTB, SNCB, CHMP1A, COL27A1, RPL36A, RHOQ, ESS2, VKORC1, PIP5K1C, HROB, DNPEP, SLC29A3, BDH2, EPDR1, NME6, BTNL10P, GGA1, TCTN3, NIFK, DUSP23, PDXDC1, ALKBH7, CCDC13,
LPAR3, CFAP74, NUS1, ANKRD13D, SELENOM, INTS1, RARS1, HAUS4, ZFP64, PDLIM7, DHX57, JAG2, TRIB2, IRF9, SERINC3, ARL8B, RPS15, PLXNA2, RBM4B, GLRA2, RHBDF2, PML, RPS6KA1, PCDHB15, SAT1,
EPHB1, NDUFV1, RPL11, PCNX2, NAPRT, TAFA4, MINAR1, LIMK2, UPF3A, SMTN, SDC1, GULP1, PLEKHG5, UBE2I, IQGAP2, REV1, MYH11, SF3A3, UACA, SAP25, CSK, CBX2, TGM2, PPL, MAN2B2,
TMEM232, BIRC3, DBT, CDC25A, PIP5KL1, EPS8, RAI1, DPY19L4, BRK1, OXCT1, COX5A, DHFR, BCL11B, PCDHB11, PRRC2C, PSMD8, FOXA3, NEU1, TIMM22, SPC24, KCTD11, INKA1, ALPL, TTK, MARS1,
MXD3, SPAG7, UBE2Q1, ZBTB41, PEAR1, DRC2, RBM48, DNAJC11, ADRM1, ZCCHC4, HSH2D, SGPL1, SH3GLB2, TEAD2, SETD7, MOB3B, DDX24, WBP2, TMEM201, PCDHA5, ASB4, KDM3B, PRPF4, GLI2, WIF1,
PXN, CWF19L2, ZNF398, INSYN2B, RAD51D, EMILIN2, GOSR1, WNT1, SPOCK1, STK40, SLC25A1, SLCO3A1, FITM2, DLC1, C5orf15, PPFIBP2, DPYSL3, RMC1, SNX17, NCOA1, PSMC6, SLC13A5, OC90, PRND, NDUFB10,
CCDC59, CCDC83, SPATA20, SLC25A38, SLC7A7, DGCR6, RPS17, SYNGR1, SSR4, ALS2, PCDHGA6, POU2F2, DOCK5, DIAPH1, SLC6A8, MRPS16, OMA1, LRRTM3, GYPA, CPT1A, PSMD1, RNF144A, ZNF638, SUDS3, SLITRK5,
CENPS, TCTN1, UCK1, CPSF1, MELTF, NPC1, RPL38, NDUFS2, C1QBP, POLD1, NPR1, CEMIP, LTO1, RHOG, CGNL1, AHRR, IRX6, CCNY, CEBPA, SLC2A1, ADAMTSL5, SGSM1, KHK, AURKAIP1, KIF17,
MAD2L2, EXOSC6, EDN1, APOO, PCDHGA9, CCDC124, BMP1, ATXN7L1, CYREN, ZBP1, CAPN8, RSF1, CNTNAP3, MRPS14, CIDEB, IRAK2, RAB27A, PCNT, CARM1, MC5R, CITED2, PRRG4, SLC16A6, ATP5F1D, SLC35F1,
FIMP1, USP47, RPL13A, VPS35L, KRT83, TMEM138, CYB561A3, FUCA1, PCDHA6, C4orf33, ASS1, ITGA10, TEX261, UQCRC1, ADRA1D, ZNF212, RBM17, CCIN, STX3, CDH23, TTC19, PTS, PLA2G1B, GNPTAB, PRR13,
ARPC3, PIKFYVE, SGF29, MRPL11, MRPS26, OGFR, M6PR, PAFAH1B3, CSNK2B, RALGPS2, DECR2, FKBP5, RAB13, MRPS33, SUFU, NHLRC1, ZPR1, CALB2, NKIRAS2, POLR2J, H1-9P, PCDHB5, YEATS4, ELOB, PGA5,
FARP1, RPS5, PTPN20, ADPGK, FLRT3, KIF1B, TSSK6, MRPL39, CIART, RAB8B, MGAT5B, CFAP210, ANKRD52, QPCT, LRIG2, HIBADH, EIF3G, DTX4, ARMC5, PLD2, SLC25A22, GRIK4, ERMP1, TRAF5, PCDHGA5,
PSTK, SLC61A1, HASPIN, PLIN3, TFAP4, RPL32, FGF19, MMP15, DHX8, FAF2, PFN4, RPS26, ATP6V0D1, RAB37, RXFP3, IL12B, NECAP1, RIPK1, DENND10, LAMA1, YTHDF2, MRPS2, SHISA2, TAF15, KRTCAP2,
ATL1, CEP164, WDR37, HSD3B7, DEFB129, C1QA, TSEN54, ERLIN2, S100A6, PTCH2, PCDHB17P, ZNF639, GRK2, ATP5MC2, TRAF6, SDF4, B3GNT1, APBB2, SLC30A5, GCSAM, COPG1, RASL11A, CDK18, SESN3, SMIM8,
SGCE, MED20, LMTK2, EHD2, KCTD6, CCBE1, SORCS2, USH1G, SFRP4, TAP2, RASSF5, MRM1, SEMA3D, NUP160, LTBP1, FBXO9, CXCR4, LGI1, GAS2L1, AP4E1, TCHP, IGSF9, GATA6, AKR7A2, OTOS,
FHOD3, CAMK1D, KCNIP2, BPTF, GTSF1L, MTUS2, C8orf82, TPBG, SMIM1, PTPRU, ING5, MYCN, ACTR1A, AJUBA, ASF1A, MED13, GMFG, GEMIN4, CAPN1, FTO, LSM11, CCDC85A, TMEM260, SH2B1, UBQLN4,
PCDHGB4, GSTM1, GDA, ABLIM3, NDUFC1, NAE1, NEURL1, NBN, CUL4A, MAPK14, NEMP2, ZYX, MRPL34, HOXC5, NGDN, IRAG1, CBL, DYNC1LI2, RAB3IP, ACCS, RAB5IF, CLCN3, TSLIG3B, KLHL11, FAIM2,
RSPH6A, TGFA, TRIM14, POLR2H, SCAP, DNAJC22, ENDOV, CTC1, PLCB3, DEF6, LYRM9, MIEN1, RPRM, TAMM41, ERC2, INTS14, GRIN2B, ANGPTL4, RUBCNL, CHIT1, NPDC1, BEND6, TOX4, DOK7, ELFN1,
ECHDC1, CNNM4, SLC16A11, IGSF11, GIMAP8, CNPY1, TMEM200A, LAMTOR2, BTBD10, FOSB, CRHR1, MTF1, ABCA2, SPATA3, CD164, LMO2, ZNF560, HPS1, CDKL4, NAPA, CLEC2D, NME1, ACOT2, SYCE2, TEX19,
RTN2, ARHGEF17, ZNF593, PDE1C, PRKAA1, CDC73, PEG10, ATCAY, IDH1, DET1, HMCN1, HOMEZ, TNFAIP3, TAS1R1, HLA-DMA, RUFY4, RAB2B, PATZ1, EPHB3, NECTIN2, HIPK4, PDGFRL, RFC4, GRHL3, RFFL,
DDX41, SNAI2, AMOT, EIF2AK1
